Usher syndrome type 1
Mus musculus, Alliance of Genome Resources disease annotations

An Usher syndrome characterized by profound congenital deafness, vestibular dysfunction and early development of retinitis pigmentosa.

Identifier: DOID:0110826
Synonyms: US1; USH1; Usher Syndrome, Type I
Parent terms: is a Usher syndrome
Child terms with annotated genes: Usher syndrome type 1B (1); Usher syndrome type 1C (1); Usher syndrome type 1D (2); Usher syndrome type 1F (1); Usher syndrome type 1G (1)
Evidence codes: IEA electronic annotation; TAS traceable author statement

Associated genes (3):
- Espn (espin): implicated via orthology, IEA based on ESPN (Hsa)
- Myo7a (myosin VIIA): implicated, TAS (Myo7a<4494SB>) PMID:9186010; TAS (Myo7a<sh1-13J>) PMID:25917818; TAS (Myo7a<sh1-9J>); 11 more | implicated via orthology, IEA based on MYO7A (Hsa), myo7aa (Dre)
- Ush1c (USH1 protein network component harmonin): implicated via orthology, IEA based on USH1C (Hsa)

Shown not to apply (1):
- Cib2 (calcium and integrin binding family member 2): not implicated, TAS (Cib2<tm1.1Aela>) PMID:29084757

Further genes annotated to more specific terms (3):
Pcdh15, Ush1g, Cdh23
